Organism: Saccharomyces cerevisiae
Source: YeastEnrichr library GO Molecular Function 2018
Set type: genes annotated to a Gene Ontology molecular function

Genes (11):
RAD51 MRS1 CCE1 RMI1 MSH2 HOP1 DMC1 RAD57 RAD5 MSH6 HMO1

Gene set: four-way junction DNA binding (GO:0000400)
